Set: regulation of defense response to virus by virus
Species: Homo sapiens
Database: Harmonizome dataset GO Biological Process Annotations
Description: Any viral process that modulates the frequency, rate, or extent of the antiviral response of the host cell or organism. (Gene Ontology, GO_0050690)
Link: http://amigo.geneontology.org/amigo/term/GO:0050690
Set type: biological process
Association: gene-biological process associations from curated gene annotations
Measurement: association by literature curation

Genes (28):
CD247 AP1B1 CD28 AP1G1 AP1M2 AP2S1 CD8B HCK RAC1 B2M CD4 AP1M1 FYN DOCK2 ARF1 ATP6V1H LCK AP2M1 AP2B1 PAK2 AP1S1 AP1S3 AP2A2 AP2A1 AP1S2
ELMO1 EIF2AK2 PACS1
